Organism: Homo sapiens
Source: ENCODE eCLIP, as collected in the RBP Gene Set Collection v1.0
Content: genes whose RNA carries reproducible eCLIP peaks of the protein in the named cell line

Bound RNAs (2640):
AARS1, ABCB6, ABCC1, ABCC4, ABCC5, ABHD17A, ABHD2, ABHD5, ABL1, ABL2, ABO, ACAD10, ACADM, ACAP3, ACBD6, ACCS, ACLY, ACO2, ACOX1, ACSL3, ACSS2, ACTB, ACTG1, ACTN4, ACTR1A,
ACTR2, ACVR1, ADAM10, ADAM9, ADAMTS14, ADAR, ADARB1, ADCY6, ADCY7, ADD1, ADH5, ADIPOR2, ADNP, ADNP2, ADSS2, AFDN, AFF4, AGAP1, AGAP1-IT1, AGAP3, AGFG1, AGO1, AGO2, AGO3, AGPAT1,
AGPAT3, AGPAT5, AHCTF1, AHCYL1, AHDC1, AHNAK, AHSA2P, AIG1, AIRIM, AK2, AK4, AKAP11, AKAP8, AKAP9, AKIRIN1, AKIRIN2, AKNA, AKNAD1, AKR1A1, AKT2, ALDH18A1, ALG8, ALKBH5, ALYREF, AMFR,
AMMECR1, ANAPC5, ANAPC7, ANGEL2, ANKRD10, ANKRD11, ANKRD12, ANKRD17, ANKRD28, ANKRD40, ANO10, ANO6, ANP32A, ANP32B, ANP32E, ANTXR2, ANXA1, ANXA2, ANXA7, AP2B1, AP3D1, AP3M1, AP4B1, APEX1, APH1A,
APLP2, APOLD1, APOOL, AQR, ARAP1, ARCN1, AREL1, ARF1, ARF3, ARF4, ARF5, ARF6, ARFGAP2, ARFGEF1, ARFRP1, ARGLU1, ARHGAP11A, ARHGAP11A-SCG5, ARHGAP21, ARHGAP4, ARHGEF12, ARHGEF2, ARID1A, ARID1B, ARID2,
ARID3A, ARID3B, ARID4B, ARIH1, ARIH2, ARL15, ARL5A, ARL5B, ARL6IP1, ARL6IP6, ARL8A, ARL8B, ARLN, ARPC2, ARPC4, ARPC4-TTLL3, ARPP19, ARRDC1, ARRDC3, ARVCF, ASAP1, ASB1, ASNS, ASPH, ASXL1,
ATAD2, ATAD2B, ATAD5, ATF2, ATF3, ATF4, ATF5, ATF6, ATF6B, ATF7, ATF7-NPFF, ATF7IP, ATF7IP2, ATG2B, ATG4A, ATG5, ATIC, ATL2, ATM, ATP11A, ATP11B, ATP13A3, ATP1B3, ATP2A2, ATP2A3,
ATP2B4, ATP5F1A, ATP5F1B, ATP5F1C, ATP5MC1, ATP5MC3, ATP5MF, ATP5MF-PTCD1, ATP5PB, ATP6AP2, ATP6V0B, ATP6V0C, ATP6V0E1, ATP6V1A, ATP6V1B2, ATP6V1F, ATP6V1G1, ATP6V1G2-DDX39B, ATP7A, ATP8B2, ATPAF2, ATPSCKMT, ATRX, ATXN2L, ATXN7L3B,
AUP1, AVL9, AXIN1, AZIN1, B2M, B3GALT1-AS1, B4GALT1, B4GALT5, BAG6, BAHCC1, BAX, BAZ1B, BAZ2A, BAZ2B, BBC3, BBS4, BCAP29, BCL2L2-PABPN1, BCL6, BCL9L, BCLAF1, BCOR, BCR, BEX4, BHLHE40,
BICRAL, BIRC5, BIRC6, BLCAP, BLMH, BLOC1S5-TXNDC5, BLTP2, BLTP3A, BMP2K, BNIP2, BNIP3, BNIP3L, BPNT2, BRAF, BRAT1, BRD1, BRD2, BRD4, BRD8, BRD9, BRI3, BRIX1, BRK1, BRPF3, BRWD1,
BSCL2, BSG, BST2, BTF3, BTF3L4, BTG1, BTG2, BTN3A1, BTNL9, BUB1B, BUB1B-PAK6, BUB3, C11orf96, C19orf25, C1orf159, C1orf52, C20orf203, C22orf39, C2CD2L, C2orf42, C3orf86P, C5orf24, C6orf62, C6orf89, C9orf78,
CABIN1, CACUL1, CALCOCO2, CALM2, CALM3, CALR, CALU, CAMKMT, CAMTA1, CAND1, CANT1, CANX, CAP1, CAPN1, CAPN15, CAPN2, CAPN7, CAPRIN1, CAPZA1, CAPZA2, CAPZB, CARHSP1, CASC3, CASP2, CASP8,
CAST, CAT, CAV2, CBFA2T3, CBFB, CBL, CBX3, CBX4, CBX5, CBX7, CCAR1, CCAR2, CCDC127, CCDC14, CCDC144NL-AS1, CCDC18-AS1, CCDC26, CCDC28B, CCDC47, CCDC57, CCDC71L, CCDC82, CCDC9, CCNA2, CCNB1,
CCNB2, CCND2, CCNG2, CCNH, CCNI, CCNL1, CCNL2, CCNT1, CCNY, CCT3, CCT5, CCT7, CD164, CD24, CD2AP, CD46, CD47, CD55, CD69, CD81, CDC16, CDC25C, CDC27, CDC42, CDC42BPA,
CDC42BPB, CDC42EP1, CDC42EP4, CDC42SE1, CDC42SE2, CDC50A, CDC73, CDCA5, CDCA8, CDK1, CDK12, CDK19, CDK2, CDK2AP1, CDK4, CDK5RAP1, CDK5RAP2, CDK5RAP3, CDK9, CDKN1B, CDKN1C, CDV3, CDYL, CEBPB, CEBPG,
CELF1, CENPC, CENPH, CENPK, CENPO, CENPX, CEP192, CEP20, CEP70, CEP72, CEP78, CEP85, CEP95, CERS2, CERS5, CFAP251, CFL1, CGGBP1, CHASERR, CHD1, CHD2, CHD6, CHD7, CHD9, CHERP,
CHLSN, CHML, CHMP1A, CHP1, CHPF2, CHPT1, CHRAC1, CHST11, CHTOP, CIAO2A, CIB1, CIP2A, CIRBP, CISH, CKAP5, CKB, CLASP2, CLCC1, CLCN3, CLCN7, CLDND1, CLEC3B, CLIC1, CLIC2, CLIC4,
CLINT1, CLK1, CLOCK, CLPP, CLSTN1, CLTC, CMAS, CMC1, CMIP, CMPK1, CMTM6, CNBP, CNIH1, CNOT1, CNOT2, CNOT3, CNOT4, CNOT6, CNOT7, CNP, CNTNAP2, COA1, COG6, COG7, COG8,
COL18A1, COPA, COPB1, COPG1, COPG2, COPZ1, COQ8A, CORO1C, COTL1, COX4I1, COX6A1, COX7A2L, CPED1, CPNE1, CPOX, CPSF3, CPSF6, CPSF7, CR1L, CREB3L1, CREB3L2, CREBBP, CRKL, CRNDE, CRTAP,
CSAD, CSDE1, CSE1L, CSNK1A1, CSNK1D, CSNK1E, CSNK1G2, CSNK2A1, CSNK2B, CSTF2T, CSTF3, CTBP1, CTBP2, CTBS, CTCF, CTCF-DT, CTDSPL2, CTIF, CTNNB1, CTNND1, CTPS1, CTR9, CTSL, CTTN, CTU2,
CUL5, CUX1, CXCL8, CXXC5, CYB5R1, CYBA, CYBC1, CYBRD1, CYP2R1, CYP51A1, CYRIB, CYSTM1, CYTH1, CYTH2, CYTH3, DAD1, DAG1, DAGLB, DAP, DAZAP1, DAZAP2, DBF4, DBNDD2, DCAF1, DCAF16,
DCAF5, DCAF6, DCAF7, DCAF8, DCAKD, DCK, DCP2, DCTD, DCTN4, DCUN1D4, DCUN1D5, DDA1, DDHD2, DDI2, DDIT3, DDIT4, DDT, DDX17, DDX18, DDX21, DDX39B, DDX3X, DDX42, DDX46, DDX47,
DDX5, DDX6, DEGS1, DEK, DENND4A, DENND5B, DERL1, DGCR2, DGCR8, DHPS, DHRS11, DHRS3, DHRSX, DHX15, DHX38, DHX9, DIDO1, DIMT1, DKC1, DLD, DLEU2, DLG1, DLG4, DMTF1, DMXL1,
DMXL2, DNAAF3-AS1, DNAJB11, DNAJB14, DNAJB4, DNAJB6, DNAJB9, DNAJC10, DNAJC5, DNAJC6, DNAJC9, DNHD1, DNM2, DNMT1, DNMT3B, DNPH1, DOCK2, DOLPP1, DOT1L, DPAGT1, DPM1, DPY19L4, DPY30, DR1, DRD4,
DROSHA, DSCR4, DSG2, DUS4L-BCAP29, DUT, DVL1, DYNC1H1, DYNC1LI2, DYNC2I1, DYNLL1, DYNLL2, DYRK1A, DYRK3, E2F3, E2F7, EAF1, EAPP, EBLN3P, EBP, ECPAS, ECT2, EDEM1, EEF1A1, EEF1AKMT2, EEF1D,
EEF1E1, EEF1E1-BLOC1S5, EEF2, EEIG1, EFCAB13-DT, EFCAB14, EGFL7, EGR1, EHBP1L1, EHD2, EHMT1, EIF1, EIF1AX, EIF1B, EIF2AK1, EIF2S2, EIF3A, EIF3B, EIF3E, EIF3J, EIF3M, EIF4A1, EIF4A2, EIF4E, EIF4G2,
EIF4H, EIF5, EIF5A, EIPR1, ELAC2, ELAPOR2, ELAVL1, ELF2, ELF4, ELK1, ELK4, ELL, ELOVL5, ELOVL6, ELP1, ELP2, ENO2, ENTPD4, ENTR1, ENY2, EP400, EP400P1, EPB41, EPB41L2, EPC2,
EPHB4, EPS15, ERF, ERG28, ERH, ERLEC1, ERMP1, ERO1A, ERO1B, ESRRA, ESRRB, ESYT2, ETF1, ETFA, ETNK1, ETV3, ETV5, EXO1, EXOC1, EXOC3, EXOC4, EXOSC7, EXPH5, EZH2, F11R,
FADS2, FAF1, FAF2, FAM114A1, FAM114A2, FAM117A, FAM168B, FAM178B, FAM204A, FAM20B, FAM234A, FAM53B, FAM76B, FANCA, FANCI, FANCL, FAR1, FAR2P4, FASTKD4, FBRS, FBRSL1, FBXL13, FBXL20, FBXO11, FBXO42,
FBXO5, FBXO7, FBXO9, FBXW11, FCGR2A, FDFT1, FECH, FEM1C, FGD5-AS1, FGF13, FHIP1B, FHIP2A, FHL2, FHL3, FKBP14, FKBP15, FKBP1A, FKBP5, FKBP9P1, FLCN, FLJ46284, FLNA, FLNC, FLOT2, FLVCR1,
FMC1-LUC7L2, FMNL1-DT, FMR1, FN3K, FNBP4, FNDC3A, FNDC3B, FNIP1, FOSL1, FOXJ3, FOXK1, FOXK2, FOXRED1, FPGS, FRRS1, FSCN1, FSCN3, FTCD, FTL, FUBP1, FUBP3, FURIN, FUS, FXN, FXR1,
FZR1, G3BP1, G3BP2, GAB2, GABARAP, GABARAPL1, GABARAPL2, GABRE, GADD45A, GAK, GALM, GALNT12, GALNT2, GALNT5, GALNT7, GAN, GANAB, GAPVD1, GARS1, GARS1-DT, GART, GAS5, GAS6, GATA2-AS1, GATAD2A,
GATAD2B, GBF1, GCLM, GCN1, GDF15, GDI1, GDI2, GEMIN5, GET4, GFPT1, GGA2, GGNBP2, GID8, GIPC2, GLB1, GLO1, GLOD4, GLRX3, GLS, GLUL, GLYR1, GM2A, GMPR, GMPS, GNA11,
GNA13, GNAI3, GNAS, GNAS-AS1, GNL2, GNL3, GNPAT, GNRH1, GOLGA2, GOLGA4, GOLM2, GOLPH3, GOLT1B, GP6-AS1, GPAT3, GPBP1L1, GPCPD1, GPHN, GPI, GPR107, GPR158, GRB10, GRB2, GRIPAP1, GRK2,
GRPEL2, GS1-600G8.3, GSE1, GSPT1, GSR, GTF2A1, GTF2F2, GTF2H4, GTF3C1, GTPBP1, GUSBP1, GUSBP11, GUSBP16, GUSBP18, H1-10, H2AC6, H2AZ1, H2AZ2, H2BC11, H2BC15, H2BC21, H4C2, H4C8, HAPSTR1, HAUS4,
HBA1, HBE1, HBG2, HBP1, HDAC1, HDAC2, HDAC4, HDAC7, HDDC2, HDLBP, HEATR1, HECTD1, HECTD3, HECTD4, HELLS, HELZ, HEMGN, HEPH, HERC2, HERC2P2, HERC3, HERC4, HERPUD1, HES1, HIBADH,
HIC2, HIPK1, HIPK2, HIRA, HIVEP1, HLTF, HM13, HMBS, HMGB2, HMGCR, HMGCS1, HMGN1, HMGN2, HMGN4, HMGXB3, HMMR, HNRNPA0, HNRNPA1, HNRNPA2B1, HNRNPA3, HNRNPAB, HNRNPC, HNRNPD, HNRNPDL, HNRNPF,
HNRNPH1, HNRNPH2, HNRNPH3, HNRNPK, HNRNPL, HNRNPLL, HNRNPM, HNRNPR, HNRNPU, HNRNPUL1, HNRNPUL2-BSCL2, HOMEZ, HOOK3, HOXB-AS1, HOXB2, HOXB3, HOXB4, HOXB6, HOXB7, HOXB8, HOXB9, HP1BP3, HSD17B11, HSF2, HSF4,
HSP90AA1, HSP90AB1, HSP90B1, HSPA1A, HSPA1B, HSPA5, HSPA9, HSPD1, HSPE1, HSPE1-MOB4, HSPG2, HTATIP2, IARS1, ICAM4, ICAM5, IDH1, IFRD1, IFT25, IGF2BP1, IGF2BP2, IGF2BP3, IGF2R, IGFL2-AS1, IKBKB, IKZF5,
IL10RA, IL18BP, IL20RB, ILF3, IMMP1L, IMMP2L, IMPDH1, INMT-MINDY4, INPP4A, INSIG1, INTS11, INTS6L, INVS, IP6K2, IQCB1, IQGAP1, IRF1, IRF2BP2, IRF9, IST1, ITCH, ITGAV, ITGB1, ITM2B, ITM2C,
ITPKA, IWS1, JADE1, JAG2, JAK2, JARID2, JMJD1C, JOSD1, JPT1, JPT2, JPX, JUND, JUP, KANSL3, KAT2B, KAT6A, KAZN, KCNH2, KCNJ6, KCTD7, KCTD9, KDELR1, KDELR2, KDM1A, KDM4B,
KDM4C, KDM5B, KDM6A, KDM6B, KDM7A, KHDC4, KHDRBS1, KHSRP, KIAA0232, KIAA0513, KIAA1191, KIAA2013, KIF13A, KIF14, KIF20A, KIF20B, KIF23, KIF2C, KIF5B, KLF10, KLF16, KLF3, KLF9, KLHDC10, KLHDC4,
KLHL21, KLHL22, KLHL23, KLHL24, KLHL36, KLHL5, KLK1, KMT2B, KMT2C, KMT2D, KMT2E, KMT2E-AS1, KMT5A, KNL1, KNTC1, KPNA4, KPNA6, KRIT1, KRT10-AS1, KRT8, KSR1, L3HYPDH, L3MBTL1, LAMP1, LAMP2,
LAMTOR5, LAMTOR5-AS1, LANCL1, LAPTM4A, LAPTM4B, LARP1, LARP1B, LARP4, LARP4B, LASP1, LBH, LBR, LCOR, LCORL, LCP1, LDB1, LDHA, LDLR, LEPR, LEPROT, LGALS8, LIMS1, LIN7C, LINC00470, LINC00534,
LINC00667, LINC00958, LINC01029, LINC01089, LINC01169, LINC01203, LINC01355, LINC01524, LINC01667, LINC02432, LINC02476, LINC02506, LINC02806, LINC02864, LINC02882, LINC03021, LITAF, LIX1L, LMAN1, LMAN2, LMAN2L, LMBR1, LMBR1L, LMNA, LMNB1,
LMO2, LNPEP, LNPK, LONP1, LRBA, LRCH3, LRCH4, LRIF1, LRIG2, LRPPRC, LRRC41, LRRC61, LRRC8B, LSM12, LSM14A, LSM14B, LSM2, LSM4, LSM6, LSM7, LSR, LSS, LTB4R, LTBP4, LUC7L,
LUC7L2, LUC7L3, LUZP1, LY6G5B, LYPLA1, LYPLAL1, LYRM7, LYZ, LZIC, MACF1, MAD1L1, MAEA, MAFG, MAFK, MAGEB2, MAGEC2, MAGEF1, MAGI1, MAGOH, MALAT1, MAML1, MAML2, MAN1A1, MANF, MAP2K1,
MAP2K7, MAP3K2, MAP3K4, MAP3K8, MAP4, MAP4K4, MAPK1, MAPK6, MAPK8, MAPKAPK2, MAPRE1, MAPRE2, MARCHF6, MARCHF7, MARCHF8, MARK3, MARS1, MAT2A, MAT2B, MATR3, MAU2, MAX, MBD4, MBD5, MBIP,
MBNL1, MBNL2, MBOAT7, MBTPS1, MCF2L2, MCFD2, MCL1, MCM3AP, MCM4, MCTS2, MDH2, MDM2, MDM4, MEAF6, MEAK7, MECP2, MED13, MED13L, MED14, MED15, MED23, MED28, MED6, MEF2A, MEF2C-AS1,
MEMO1, METAP1, METTL14, METTL17, MFN1, MGAT5, MGC4859, MGST2, MGST3, MIB1, MIB2, MICAL1, MICAL3, MICALL2, MICB, MICOS10, MICOS10-NBL1, MICOS13, MIDN, MIEF1, MIER2, MINDY3, MINDY4, MIR17HG, MIR19A,
MIR223HG, MIR3667HG, MIR4713HG, MIR497HG, MIRLET7A1HG, MIRLET7IHG, MIS18A, MKLN1, MKNK2, MKRN1, MLEC, MLF2, MLLT1, MLLT10, MLXIP, MMAB, MMP17, MMP24OS, MOB1A, MOB1B, MON1B, MON2, MORC3, MORF4L1, MORF4L2,
MORN4, MPP1, MRFAP1, MRFAP1L2, MRPL19, MRPL30, MRPL32, MRPL42, MRPL45P2, MRPL52, MRPS14, MRPS25, MRPS35, MRPS6, MSH5, MSH5-SAPCD1, MSI2, MSL2, MSMO1, MSN, MT1G, MT1X, MT2A, MTA1, MTA2,
MTCL2, MTDH, MTF2, MTG1, MTHFD1L, MTHFD2, MTHFR, MTPN, MTR, MTRR, MUS81, MVD, MXD1, MXD3, MXI1, MYADM, MYB, MYC, MYH9, MYL12A, MYL12B, MYLIP, MYO16, MYO9A, MYSM1,
MZT1, N4BP2L2, NAA10, NAA11, NAA15, NAA25, NAA50, NACA, NAF1, NALF1, NAP1L1, NAP1L4, NARS1, NBAS, NBL1, NBN, NCAM2, NCAPG, NCAPG2, NCBP1, NCBP2, NCK1, NCK2, NCKAP1, NCOA2,
NCOA3, NCOA4, NCOR2, NDC1, NDEL1, NDUFB8, NDUFS3, NDUFV2, NEAT1, NEBL, NECAB3, NECAP2, NEDD4L, NEK2, NEK9, NELFA, NELFCD, NEMP1, NET1, NETO2, NEU1, NF1, NFAT5, NFATC3, NFE2L2,
NFIA, NFIC, NFYC, NGLY1, NGRN, NHSL3, NIBAN1, NIPBL, NKTR, NLRP1, NME4, NMT1, NMU, NOL4L, NOL9, NOM1, NONO, NORAD, NOTCH1, NPC2, NPM1, NR2C2, NR3C1, NR6A1, NRBP1,
NRIP3, NSD2, NSD3, NSFL1C, NSUN2, NT5DC3, NUCB2, NUCKS1, NUDCD3, NUDT21, NUDT3, NUDT4, NUF2, NUFIP2, NUP107, NUP133, NUP153, NUP155, NUP160, NUP188, NUP205, NUP210, NUP214, NUP35, NUP43,
NUP58, NUP85, NUP98, NUSAP1, NUTM2B-AS1, OAT, OAZ1, OAZ2, OCIAD1, ODC1, ODF2, OFD1, OGA, OGFOD2, OGT, OLA1, OOEP, OPN3, OR51B5, ORAI3, ORC1, ORC6, OSBP, OSBPL8, OSBPL9,
OSTC, OTUD5, OTULIN, OXA1L, OXR1, OXSR1, P2RX1, P4HA1, PA2G4, PABIR2, PABPC1, PABPC1L, PABPC4, PABPN1, PACSIN2, PAEP, PAFAH1B1, PAFAH1B2, PAICS, PAIP2, PAK2, PAK4, PAK6, PAN3, PANK3,
PANK4, PAPOLA, PAPSS1, PAQR3, PARG, PARN, PARP1, PARP4, PATL1, PAX6, PBXIP1, PCBD1, PCBD2, PCBP1, PCBP2, PCGF3, PCGF3-AS1, PCGF5, PCID2, PCM1, PCMT1, PCNA, PCSK9, PCYT2, PDCD6IP,
PDCD6P1, PDE4DIP, PDE8A, PDF, PDIA4, PDIA5, PDIA6, PDLIM5, PDPK1, PDS5B, PDXDC1, PDXK, PDXP, PDZD8, PELP1, PET100, PEX19, PFKFB3, PFKFB4, PFKP, PFN1, PGD, PGK1, PGPEP1, PGRMC1,
PHF10, PHF13, PHF19, PHF2, PHF5A, PHF6, PHF8, PHIP, PHKB, PHKG2, PHYKPL, PI4KA, PIAS2, PIAS3, PIAS4, PICALM, PIEZO1, PIGC, PIGG, PIGY, PIK3C2A, PIK3CB, PIK3CD, PIM1, PIP4K2C,
PIP4P2, PIP5K1A, PIP5K1C, PITX1-AS1, PJA2, PKD1P6, PKD1P6-NPIPP1, PKIB, PKM, PKMYT1, PKN3, PKNOX1, PKP4, PLBD2, PLCL1, PLCXD1, PLEC, PLEKHA4, PLEKHB2, PLPBP, PMAIP1, PMM2, PMP22, PMS2P1, PNCK,
PNISR, PNN, POC5, POGLUT3, POLDIP3, POLE, POLE3, POLR2A, POM121, POTEE, POU2F1, POU2F1-DT, PPA1, PPARD, PPARGC1B, PPFIA1, PPHLN1, PPIA, PPIC, PPIG, PPIH, PPIL2, PPIL4, PPIP5K2, PPM1B,
PPM1F, PPM1G, PPP1CA, PPP1CB, PPP1CC, PPP1R12A, PPP1R12B, PPP1R12C, PPP1R14B, PPP1R14C, PPP1R15B, PPP1R9B, PPP2CB, PPP2R1A, PPP2R2A, PPP2R5C, PPP3CA, PPP3R1, PPP4R2, PPP4R3B, PPP6R2, PPP6R3, PPWD1, PRC1, PRDX1,
PRDX6, PRELID1, PREP, PRIM2, PRKAB2, PRKACA, PRKAR1A, PRKAR2A, PRKAR2B, PRKCA, PRKCB, PRKDC, PRKRIP1, PRMT2, PRMT5, PRNP, PRP4K, PRPF19, PRPF3, PRPF38A, PRPF38B, PRPF40A, PRPF8, PRPS1, PRRC1,
PRRC2A, PRRC2B, PSAP, PSAT1, PSMA1, PSMA3, PSMA4, PSMA5, PSMB1, PSMB2, PSMB4, PSMB5, PSMC1, PSMC4, PSMD11, PSMD2, PSMD5, PSMD6, PSME1, PSME3, PSME3IP1, PSME4, PSMG1, PSMG2, PSMG4,
PSPC1, PTAR1, PTBP1, PTBP2, PTBP3, PTCD1, PTCD3, PTDSS1, PTDSS2, PTEN, PTGES3, PTGS1, PTK2, PTMA, PTP4A1, PTP4A2, PTP4A3, PTPN12, PTPRB, PTPRJ, PTRH2, PTS, PUF60, PUM1, PUM2,
PVT1, PWWP3A, PXN, PYGO2, PYURF, QKI, QSER1, R3HDM2, R3HDM4, RAB10, RAB11A, RAB11FIP1, RAB11FIP3, RAB14, RAB18, RAB1A, RAB21, RAB24, RAB27A, RAB2A, RAB2B, RAB31, RAB35, RAB3GAP1, RAB3GAP2,
RAB5A, RAB5B, RAB6A, RAB6B, RAB7A, RAB8B, RABGAP1L, RABGEF1, RABGGTB, RABL6, RAC1, RAC2, RAD21, RAD23B, RAD54L, RAF1, RAI1, RALA, RALBP1, RANBP1, RANBP2, RANBP3, RANBP9, RAP1A, RAP1B,
RAP2B, RAP2C, RAPGEF2, RAPGEF6, RARS1, RASA2, RASA3, RASGEF1A, RAVER1, RBBP4, RBBP5, RBBP7, RBM14, RBM14-RBM4, RBM17, RBM25, RBM27, RBM33, RBM39, RBM4, RBM41, RBM4B, RBM6, RBM7, RBMX,
RBMX2, RBPJ, RBX1, RC3H1, RCC1, RCC2, RCOR1, RDX, RENO1, REPIN1, RER1, RERE, RESF1, RETREG3, REXO1, REXO2, RFC3, RFESD, RFK, RFWD3, RFX3-DT, RGS20, RHAG, RHBDF1, RHBDL1,
RHEB, RHOA, RHOBTB3, RHOF, RHOQ, RIC8A, RICTOR, RIF1, RILPL1, RIMOC1, RIPK1, RLF, RLIM, RMDN1, RMND1, RMND5A, RNASET2, RNF126, RNF138, RNF139, RNF145, RNF149, RNF166, RNF168, RNF2,
RNF213, RNF216, RNF34, RNF4, RNF41, RNF5, RNH1, RNPEP, RNPS1, RO60, ROR2, RPA2, RPIA, RPL10, RPL11, RPL12, RPL15, RPL21, RPL23, RPL24, RPL27A, RPL3, RPL34, RPL35, RPL36,
RPL36A, RPL36A-HNRNPH2, RPL37, RPL39, RPL39P3, RPL5, RPL6, RPL7L1, RPL9, RPN1, RPN2, RPRD1B, RPRD2, RPS10, RPS10-NUDT3, RPS13, RPS19, RPS2, RPS26, RPS28, RPS29, RPS3A, RPS6, RPS6KA3, RPS6KC1,
RPS9, RPSA, RREB1, RRM2, RSKR, RSL24D1, RSRC2, RSRP1, RTF1, RTN3, RTN4, RUNX1, RUVBL1, RXRA, RYBP, S100A4, S100PBP, SACK1A, SACK1D, SACM1L, SAFB, SAFB2, SAGE1, SAMD4B, SAMD5,
SAMSN1, SAP30, SAR1A, SARS1, SART1, SASS6, SAT1, SBDS, SBF1, SBNO1, SBNO2, SCAF4, SCAF8, SCAI, SCAMP3, SCAND3, SCAP, SCART1, SCD, SCFD1, SCIRT, SCLT1, SCML2, SCN9A, SCOC,
SCRIB, SDC3, SDC4, SDCBP, SDCCAG8, SDE2, SDF4, SDHAF3, SDHAP3, SEC11A, SEC14L1, SEC16A, SEC22B, SEC23A, SEC23B, SEC24A, SEC31A, SEC61A1, SEC63, SECISBP2, SEH1L, SEL1L, SEL1L3, SELENOF, SELENOO,
SEMA4C, SENP1, SENP3, SENP3-EIF4A1, SEPTIN11, SEPTIN2, SEPTIN8, SEPTIN9, SERBP1, SERINC3, SERP1, SERPINB9, SET, SETD1A, SETD1B, SETD2, SETD5, SF1, SF3B1, SF3B2, SF3B3, SF3B4, SF3B6, SFMBT2, SFPQ,
SFT2D2, SFXN1, SGCG, SGTA, SH2D3A, SH3BGRL2, SHC1, SHC2, SHISA5, SHOC2, SHTN1, SIAH2, SIN3A, SINHCAF, SIPA1L1, SIRAL2, SIRT7, SKA1, SKA2, SKI, SKP1, SLAIN2, SLC12A4, SLC16A1, SLC18B1,
SLC19A1, SLC19A2, SLC1A5, SLC20A1, SLC20A2, SLC25A23, SLC25A3, SLC25A36, SLC25A37, SLC25A39, SLC27A5, SLC29A1, SLC29A2, SLC29A3, SLC2A1, SLC2A3, SLC2A4RG, SLC30A6, SLC31A1, SLC35A2, SLC35D4, SLC38A1, SLC38A10, SLC38A2, SLC39A14,
SLC39A7, SLC39A9, SLC40A1, SLC41A1, SLC45A4, SLC50A1, SLC5A3, SLC60A2, SLC6A6, SLC6A8, SLC71A1, SLC71A2, SLC7A1, SLC7A11, SLC7A5, SLC7A8, SLC9D1, SLK, SLTM, SLX1A, SLX1A-SULT1A3, SLX9, SMAD3, SMAD4, SMAD5,
SMAP1, SMAP2, SMARCA2, SMARCC1, SMARCC2, SMARCD2, SMARCE1, SMC1A, SMC4, SMCHD1, SMCO4, SMG1, SMPD4, SMPD4BP, SMPD4P1, SMS, SMU1, SMYD3, SNAP23, SNAPC3, SND1, SNHG1, SNHG15, SNHG16, SNHG17,
SNHG29, SNHG3, SNHG30, SNHG32, SNIP1, SNORD19, SNRNP200, SNRNP27, SNRNP40, SNRNP48, SNRNP70, SNRPB, SNRPD3, SNRPE, SNW1, SNX12, SNX3, SNX5, SNX9, SOCS2, SOCS3, SON, SORT1, SOS1, SP1,
SP3, SPAG5, SPART, SPCS1, SPCS2, SPCS3, SPDYA, SPEN, SPG21, SPG7, SPON2, SPOPL-DT, SPPL2B, SQLE, SQSTM1, SRBD1, SREBF1, SREBF2, SREK1, SRF, SRGAP2, SRI, SRP14, SRP54, SRP9,
SRPK1, SRPRA, SRPRB, SRSF1, SRSF11, SRSF2, SRSF4, SRSF5, SRSF6, SRSF7, SRSF9, SS18, SS18L1, SS18L2, SSB, SSBP1, SSBP2, SSBP3, SSR1, SSU72, ST13, ST3GAL2, ST6GAL1, ST6GALNAC1, ST8SIA6,
STAG2, STAMBP, STARD3, STARD3NL, STARD4, STAT3, STAT5B, STAU2, STEAP1B, STIL, STIP1, STK24, STK25, STK26, STK35, STK38, STK4, STMN1, STMP1, STRBP, STRIP2, STRN3, STRN4, STT3B, STX12,
STX18, STX2, STX7, STXBP5, SUB1, SUCO, SUGP2, SUMO1, SUMO2, SUMO3, SUN1, SURF4, SUSD1, SUZ12P1, SYF2, SYNCRIP, SYNGR2, SYNJ2, SYPL1, SYS1-DBNDD2, SZRD1, TAB2, TAF1, TAF15, TAF1C,
TAF1D, TAF2, TAF4, TAL1, TANGO2, TANK, TAOK3, TAPBP, TARDBP, TARS1, TAS2R6P, TASOR2, TBC1D20, TBC1D23, TBC1D31, TBCD, TBL1X, TBL1XR1, TBPL1, TBX1, TBX15, TCEA1, TCEAL9, TCERG1, TCF12,
TCF25, TCF3, TEAD1, TENM1, TENT4A, TENT5C, TERF2IP, TES, TET3, TEX10, TEX261, TFAM, TFB1M, TFCP2, TFDP1, TFDP2, TFG, TFPI, TFRC, TGFBR1, TGIF1, TGM2, TGOLN2, THOC1, THOC2,
THRAP3, THUMPD3-AS1, TIA1, TIAL1, TIAM2, TIGD1, TIMM10B, TIMM13, TIMM17A, TIMM44, TIPARP, TJP1, TJP2, TLCD4, TLCD4-RWDD3, TLE3, TLE5, TLN1, TM9SF3, TMBIM6, TMC6, TMCO1, TMED10, TMED2, TMED4,
TMED7, TMED7-TICAM2, TMEM101, TMEM123, TMEM147-AS1, TMEM161A, TMEM164, TMEM165, TMEM170A, TMEM181, TMEM183A, TMEM184B, TMEM234, TMEM245, TMEM248, TMEM258, TMEM267, TMEM273, TMEM276-ZFTRAF1, TMEM33, TMEM38B, TMEM39A, TMEM41A, TMEM41B, TMEM50A,
TMEM50B, TMEM59, TMEM64, TMEM68, TMEM69, TMEM74B, TMEM98, TMF1, TMOD1, TMOD3, TMPO, TMPPE, TMX2, TNFRSF10B, TNIK, TNK2, TNKS, TNPO1, TNPO3, TNRC18, TNRC6A, TNRC6B, TNXB, TOB2, TOMM20,
TOMM22, TOMM6, TOP1, TOP2A, TOP2B, TOP3B, TOR1AIP2, TPD52L2, TPM3, TPM3P9, TPM4, TPP1, TPST2, TPTEP1, TPTEP2-CSNK1E, TRA2B, TRAF7, TRAFD1, TRAM1, TRAM2, TRAP1, TRAPPC10, TRAPPC12, TRAPPC14, TRAPPC3,
TRAPPC6B, TRIB3, TRIM11, TRIM25, TRIM27, TRIM33, TRIM4, TRIM52-AS1, TRIM58, TRIM59, TRIM59-IFT80, TRIM6, TRIM6-TRIM34, TRIM65, TRIP10, TRIP11, TRMT2A, TRPC4AP, TRRAP, TSC1, TSC22D2, TSEN2, TSEN34, TSG101, TSLIG1,
TSN, TSNAX, TSNAX-DISC1, TSPAN13, TSPEAR-AS1, TSPYL6, TTC17, TTC3, TTK, TUBB, TUBGCP3, TUG1, TULP4, TUT4, TVP23C, TVP23C-CDRT4, TWSG1, TXLNA, TXNDC5, TXNIP, TXNRD1, TXNRD2, TYW5, U2AF2, U2SURP,
UAP1, UBA6, UBA6-DT, UBAC1, UBAC2, UBAP2L, UBC, UBE2B, UBE2D2, UBE2D3, UBE2E1, UBE2E3, UBE2G1, UBE2G2, UBE2H, UBE2I, UBE2J1, UBE2J2, UBE2K, UBE2L3, UBE2N, UBE2R2, UBE2Z, UBE4A, UBFD1,
UBL5, UBLCP1, UBP1, UBQLN1, UBQLN2, UBR1, UBR2, UBR3, UBR4, UBR5, UBTF, UCA1, UCHL5, UCKL1, UFD1, UGCG, UHMK1, UIMC1, ULK1, UNC13D, UNC5B, UNKL, URI1, USB1, USO1,
USP11, USP14, USP15, USP16, USP2, USP22, USP24, USP25, USP32, USP33, USP34, USP36, USP4, USP42, USP47, USP48, USP6NL, USP8, USP9X, UTP11, UTP6, UVSSA, VAMP3, VAMP7, VANGL2,
VAPA, VASP, VBP1, VCL, VCP, VEGFA, VEGFB, VHL, VIM, VIM-AS1, VKORC1L1, VMA21, VMP1, VPS13A, VPS13D, VPS26A, VPS26C, VPS35, VPS72, VPS8, VRK1, VWDE, WAC, WAPL, WARS1,
WASF2, WASL, WBP11, WDFY2, WDPCP, WDR1, WDR11, WDR20, WDR26, WDR27, WDR36, WDR37, WDR4, WDR43, WDR59, WDR75, WDR82, WDR89, WEE1, WIPF2, WNK1, WRN, WSB1, WTAP, XIAP,
XIST, XKR3, XPO1, XPO4, XPO5, XPO7, XPOT, XPR1, XRCC5, YARS1, YBX1, YES1, YIPF4, YKT6, YME1L1, YPEL5, YWHAB, YWHAE, YWHAG, YWHAH, YWHAZ, YY1, YY1AP1, Y_RNA, ZBED4,
ZBED6, ZBTB1, ZBTB11, ZBTB2, ZBTB34, ZBTB48, ZBTB7A, ZC3H11A, ZC3H15, ZC3H3, ZC3H4, ZC3H7A, ZC3HAV1, ZCCHC3, ZCCHC7, ZCCHC8, ZCWPW2, ZDHHC14, ZDHHC17, ZDHHC9, ZEB1, ZEB2, ZFAND1, ZFAND5, ZFAS1,
ZFC3H1, ZFP36L1, ZFP36L2, ZFP91, ZFP91-CNTF, ZFPM1, ZFPM2, ZFR, ZFTRAF1, ZFYVE27, ZFYVE28, ZKSCAN8, ZMIZ1, ZMYM2, ZMYM4, ZMYM6, ZMYND11, ZMYND19, ZMYND8, ZNF146, ZNF160, ZNF207, ZNF217, ZNF24, ZNF273,
ZNF276, ZNF280B, ZNF292, ZNF318, ZNF431, ZNF436-AS1, ZNF445, ZNF451, ZNF460, ZNF512, ZNF518A, ZNF518B, ZNF587, ZNF595, ZNF598, ZNF609, ZNF621, ZNF638, ZNF644, ZNF655, ZNF692, ZNF697, ZNF706, ZNF718, ZNF736,
ZNF75D, ZNF761, ZNF766, ZNF767P, ZNF775, ZNF787, ZNRF1, ZNRF2, ZRANB1, ZRANB2, ZSCAN9, ZUP1, ZWINT, ZYG11A, ZZZ3

RNA-binding protein and cell line: TIA1 K562
